# Osteoarthritis

Organism: Homo sapiens
Source: miEAA, HMDD precursor

microRNAs (50):
hsa-mir-106a, hsa-mir-122, hsa-mir-126, hsa-mir-127, hsa-mir-130a, hsa-mir-132, hsa-mir-139, hsa-mir-140, hsa-mir-141, hsa-mir-145, hsa-mir-146a, hsa-mir-146b, hsa-mir-148a, hsa-mir-149, hsa-mir-150, hsa-mir-155, hsa-mir-15a, hsa-mir-181a-1, hsa-mir-181a-2, hsa-mir-183, hsa-mir-188, hsa-mir-19a, hsa-mir-204, hsa-mir-21, hsa-mir-210,
hsa-mir-222, hsa-mir-223, hsa-mir-23a, hsa-mir-26b, hsa-mir-27a, hsa-mir-27b, hsa-mir-30b, hsa-mir-320a, hsa-mir-324, hsa-mir-335, hsa-mir-33a, hsa-mir-34a, hsa-mir-370, hsa-mir-373, hsa-mir-384, hsa-mir-449a, hsa-mir-451a, hsa-mir-455, hsa-mir-483, hsa-mir-486-1, hsa-mir-519b, hsa-mir-577, hsa-mir-675, hsa-mir-95, hsa-mir-98
